STAT family protein binding
Caenorhabditis elegans, Gene Ontology annotations

Binding to a member of the signal transducers and activators of transcription (STAT) protein family. STATs are, as the name indicates, both signal transducers and transcription factors. STATs are activated by cytokines and some growth factors and thus control important biological processes including cell growth, cell differentiation, apoptosis and immune responses.

Identifier: GO:0097677
Synonyms: signal transducers and activators of transcription family protein binding
Parent terms: is a RNA polymerase II-specific DNA-binding transcription factor binding
Aspect: molecular function
Evidence codes: IPI physical interaction

Genes annotated directly (1):
- snf-12 (Sodium-dependent transporter snf-12): enables, IPI with sta-2 PMID:21575913
